Organism: Bos taurus
Source: Gene Ontology annotations
Aspect: biological process
Evidence codes: IEA electronic annotation; ISS sequence or structural similarity

Genes annotated directly (1):
- GLRX3 (glutaredoxin 3): involved in, ISS

Genes annotated directly: involved in, IEA (6):
- P2RX4 (purinergic receptor P2X 4)
- NOTCH1 (notch receptor 1)
- CAV3 (caveolin 3)
- BMP10 (bone morphogenetic protein 10)
- GATA5 (GATA binding protein 5)
- TNFRSF1A (TNF receptor superfamily member 1A)

Further genes annotated to more specific terms (1):
ATP2B4

GO term: negative regulation of cardiac muscle hypertrophy
Any process that decreases the rate, frequency or extent of the enlargement or overgrowth of all or part of the heart due to an increase in size (not length) of individual cardiac muscle fibers, without cell division.
Identifier: GO:0010614
Parent terms: is a regulation of cardiac muscle hypertrophy; is a negative regulation of muscle hypertrophy
Regulates: negatively regulates cardiac muscle hypertrophy
Child terms with annotated genes: negative regulation of cardiac muscle hypertrophy in response to stress (1)
